Organism: Bos taurus
Source: Gene Ontology annotations
Aspect: molecular function
Evidence codes: IBA biological aspect of ancestor; IDA direct assay; IEA electronic annotation; ISS sequence or structural similarity

Genes annotated directly (2):
- INS: enables, IDA (occurs in mammary gland; happens during lactation) PMID:3665419; IBA
- PIK3R1 (phosphoinositide-3-kinase regulatory subunit 1): enables, ISS

Genes annotated directly: enables, IEA (8):
CCDC88A GRB10 IGF1 IRS1 IRS2 IRS4 SNX1 SNX2

GO term: insulin receptor binding
Binding to an insulin receptor.
Identifier: GO:0005158
Parent terms: is a signaling receptor binding
